iModulon: MetJ
Organism: Escherichia coli K-12
Source: iModulonDB, PRECISE 278
Method: independent component analysis of RNA-seq profiles; genes with weights of opposite sign move in opposite directions
Regulator: MetJ
Function: Methionine biosynthesis
Category: Amino Acid and Nucleotide Biosynthesis

Genes (17):
- metF (5,10-methylenetetrahydrofolate reductase): weight +0.289
- metA (homoserine O-succinyltransferase): weight +0.272
- metR (DNA-binding transcriptional dual regulator MetR): weight +0.229
- mmuP (S-methyl-L-methionine transporter): weight +0.216
- metE (cobalamin-independent homocysteine transmethylase): weight +0.211
- ybdL (methionine transaminase): weight +0.206
- hcxA (hydroxycarboxylate dehydrogenase A): weight +0.177
- metN (L-methionine/D-methionine ABC transporter ATP binding subunit): weight +0.176
- metB (O-succinylhomoserine(thiol)-lyase/O-succinylhomoserine lyase): weight +0.166
- metK (methionine adenosyltransferase): weight +0.160
- metI (L-methionine/D-methionine ABC transporter membrane subunit): weight +0.140
- mmuM (homocysteine S-methyltransferase): weight +0.136
- metC (cystathionine beta-lyase/L-cysteine desulfhydrase/alanine racemase): weight +0.136
- metL (fused aspartate kinase/homoserine dehydrogenase 2): weight +0.131
- metQ (L-methionine/D-methionine ABC transporter membrane anchored binding protein): weight +0.123
- yiiX (putative lipid-binding hydrolase YiiX): weight +0.098
- metJ (DNA-binding transcriptional repressor MetJ): weight +0.095
